phosphorelay sensor kinase activity
Candida tropicalis MYA-3404, Gene Ontology annotations

Catalysis of the phosphorylation of a histidine residue in response to detection of an extracellular signal such as a chemical ligand or change in environment, to initiate a change in cell state or activity. The two-component sensor is a histidine kinase that autophosphorylates a histidine residue in its active site. The phosphate is then transferred to an aspartate residue in a downstream response regulator, to trigger a response.

Identifier: GO:0000155
Parent terms: is a protein histidine kinase activity; is a molecular sensor activity
Aspect: molecular function
Evidence codes: IEA electronic annotation

Genes annotated directly (3):
- CHK1 (Chk1p): enables, IEA
- NIK1 (Nik1p): enables, IEA
- SLN1 (Sln1p): enables, IEA
